AP-1 adaptor complex (GO:0030121)
Mus musculus, miEAA, GO Annotations indirect mature

microRNAs (21):
mmu-miR-181a-5p mmu-miR-181b-5p mmu-miR-181c-5p mmu-miR-181d-5p mmu-miR-185-5p mmu-miR-1943-5p mmu-miR-1953 mmu-miR-1958 mmu-miR-199a-3p mmu-miR-199b-3p mmu-miR-26a-5p mmu-miR-301b-3p mmu-miR-3076-5p mmu-miR-30e-5p mmu-miR-3109-3p mmu-miR-340-5p mmu-miR-3473a mmu-miR-466f-3p mmu-miR-758-3p mmu-miR-882 mmu-miR-9-5p
